# REACTOME_INITIAL_TRIGGERING_OF_COMPLEMENT

Organism: Mus musculus
Source: MSigDB 2026.2.Mm, Reactome pathways

Initial triggering of complement

Members (126):
- Iglc2 (immunoglobulin lambda constant 2)
- Ighv1-56 (immunoglobulin heavy variable 1-56)
- Ighv1-61 (immunoglobulin heavy variable 1-61)
- Ighv5-4 (immunoglobulin heavy variable 5-4)
- Igkv20-101-2 (immunoglobulin kappa chain variable 20-101-2)
- Ighv1-5 (immunoglobulin heavy variable 1-5)
- Cfd (complement factor D)
- Ighv1-18 (immunoglobulin heavy variable 1-18)
- Ighv5-16 (immunoglobulin heavy variable 5-16)
- Ighv3-4 (immunoglobulin heavy variable 3-4)
- Ighv3-8 (immunoglobulin heavy variable 3-8)
- Ighv8-4 (immunoglobulin heavy variable 8-4)
- Ighv11-1 (immunoglobulin heavy variable 11-1)
- Gzmm (granzyme M (lymphocyte met-ase 1))
- Ighv14-1 (immunoglobulin heavy variable 14-1)
- Ighv1-26 (immunoglobulin heavy variable 1-26)
- Ighv8-6 (immunoglobulin heavy variable 8-6)
- Ighv1-34 (immunoglobulin heavy variable 1-34)
- Ighv3-3 (immunoglobulin heavy variable 3-3)
- Ighv1-52 (immunoglobulin heavy variable 1-52)
- Masp2 (MBL associated serine protease 2)
- Igkv1-132 (immunoglobulin kappa variable 1-132)
- Ighv1-11 (immunoglobulin heavy variable 1-11)
- Ighg3 (Immunoglobulin heavy constant gamma 3)
- Ighv1-7 (immunoglobulin heavy variable 1-7)
- Colec10 (collectin sub-family member 10)
- Ighv14-2 (immunoglobulin heavy variable 14-2)
- Ighv1-69 (immunoglobulin heavy variable 1-69)
- Ighv1-36 (immunoglobulin heavy variable 1-36)
- Ighv1-82 (immunoglobulin heavy variable 1-82)
- Ighv5-9-1 (immunoglobulin heavy variable 5-9-1)
- Mbl2 (mannose-binding lectin (protein C) 2)
- Ighv1-78 (immunoglobulin heavy variable 1-78)
- Ighv1-49 (immunoglobulin heavy variable 1-49)
- Iglc1 (immunoglobulin lambda constant 1)
- Ighv1-24 (immunoglobulin heavy variable 1-24)
- C1qa (complement component 1, q subcomponent, alpha polypeptide)
- Ighv1-19 (immunoglobulin heavy variable 1-19)
- Ighv3-1 (immunoglobulin heavy variable 3-1)
- Igkv1-133 (immunoglobulin kappa variable 1-133)
- Ighv1-76 (immunoglobulin heavy variable 1-76)
- Igkv11-125 (immunoglobulin kappa variable 11-125)
- Igkv1-131 (immunoglobulin kappa variable 1-131)
- Ighv1-50 (immunoglobulin heavy variable 1-50)
- Ighv5-2 (immunoglobulin heavy variable 5-2)
- Ighv1-39 (immunoglobulin heavy variable 1-39)
- Ighv14-3 (immunoglobulin heavy variable 14-3)
- Ighv1-85 (immunoglobulin heavy variable 1-85)
- Ighv5-12 (immunoglobulin heavy variable 5-12)
- Ighv1-75 (immunoglobulin heavy variable 1-75)
- Fcna (ficolin A)
- Ighv1-63 (immunoglobulin heavy variable 1-63)
- Ighv8-2 (immunoglobulin heavy variable 8-2)
- Igkv18-36 (immunoglobulin kappa chain variable 18-36)
- Ighv4-1 (immunoglobulin heavy variable 4-1)
- Masp1 (MBL associated serine protease 1)
- C4b (complement C4B)
- Ighv1-9 (immunoglobulin heavy variable 1-9)
- Ighv15-2 (immunoglobulin heavy variable 15-2)
- Ighv1-64 (immunoglobulin heavy variable 1-64)
- Ighv3-5 (immunoglobulin heavy variable 3-5)
- C1ra (complement component 1, r subcomponent A)
- C1s2 (complement component 1, s subcomponent 2)
- Ighv5-9 (immunoglobulin heavy variable 5-9)
- Ighv1-16 (immunoglobulin heavy variable 1-16)
- Igkv2-137 (immunoglobulin kappa chain variable 2-137)
- Ighv1-23 (immunoglobulin heavy variable 1-23)
- Ighv8-5 (immunoglobulin heavy variable 8-5)
- Ighv1-77 (immunoglobulin heavy variable 1-77)
- Ighv1-66 (immunoglobulin heavy variable 1-66)
- Ighv1-20 (immunoglobulin heavy variable 1-20)
- Igkv12-98 (immunoglobulin kappa variable 12-98)
- Ighv3-6 (immunoglobulin heavy variable 3-6)
- Igkv1-135 (immunoglobulin kappa variable 1-135)
- Ighv1-43 (immunoglobulin heavy variable 1-43)
- Igkv2-109 (immunoglobulin kappa variable 2-109)
- Ighv1-58 (immunoglobulin heavy variable 1-58)
- C3 (complement component 3)
- Ighv1-55 (immunoglobulin heavy variable 1-55)
- Ighv1-53 (immunoglobulin heavy variable 1-53)
- Ighv1-54 (immunoglobulin heavy variable 1-54)
- Ighv1-84 (immunoglobulin heavy variable 1-84)
- Ighg1 (immunoglobulin heavy constant gamma 1 (G1m marker))
- Ighg2c (immunoglobulin heavy constant gamma 2C)
- Igkv8-21 (immunoglobulin kappa variable 8-21)
- Cfp (complement factor properdin)
- Ighv5-12-4 (immunoglobulin heavy variable 5-12-4)
- Igkv13-85 (immunoglobulin kappa chain variable 13-85)
- Ighv8-13 (immunoglobulin heavy variable 8-13)
- Ighv1-71 (immunoglobulin heavy variable 1-71)
- Ighv8-8 (immunoglobulin heavy variable 8-8)
- Igkv13-84 (immunoglobulin kappa chain variable 13-84)
- Ighv1-37 (immunoglobulin heavy variable 1-37)
- Ighv1-47 (immunoglobulin heavy variable 1-47)
- Ighv1-4 (immunoglobulin heavy variable 1-4)
- Igkv17-121 (immunoglobulin kappa variable 17-121)
- Ighv1-62-3 (immunoglobulin heavy variable 1-62-3)
- Colec11 (collectin sub-family member 11)
- Ighv1-15 (immunoglobulin heavy variable 1-15)
- Ighv11-2 (immunoglobulin heavy variable 11-2)
- C2 (complement C2)
- Ighv8-11 (immunoglobulin heavy variable 8-11)
- Ighv1-12 (immunoglobulin heavy variable 1-12)
- Ighv1-42 (immunoglobulin heavy variable 1-42)
- Fcnb (ficolin B)
- Ighv1-31 (immunoglobulin heavy variable 1-31)
- Ighv8-9 (immunoglobulin heavy variable 8-9)
- Igkv1-35 (immunoglobulin kappa variable 1-35)
- Ighv1-80 (immunoglobulin heavy variable 1-80)
- Ighv1-74 (immunoglobulin heavy variable 1-74)
- Ighv5-6 (immunoglobulin heavy variable 5-6)
- Ighv1-81 (immunoglobulin heavy variable 1-81)
- Crp (C-reactive protein, pentraxin-related)
- C1qc (complement component 1, q subcomponent, C chain)
- Ighv1-59 (immunoglobulin heavy variable 1-59)
- Cfb (complement factor B)
- Ighv1-72 (immunoglobulin heavy variable 1-72)
- Ighv14-4 (immunoglobulin heavy variable 14-4)
- Ighv1-62-2 (immunoglobulin heavy variable 1-62-2)
- Ighv1-22 (immunoglobulin heavy variable 1-22)
- C1qb (complement component 1, q subcomponent, beta polypeptide)
- Igll1 (immunoglobulin lambda-like polypeptide 1)
- Igkv15-103 (immunoglobulin kappa chain variable 15-103)
- Ighv1-67 (immunoglobulin heavy variable 1-67)
- Ighv12-3 (immunoglobulin heavy variable 12-3)
- Ighv8-12 (immunoglobulin heavy variable 8-12)

Exact source: R-MMU-166663
